Disease: Rafiq syndrome
Species: Saccharomyces cerevisiae S288C
Database: Alliance of Genome Resources disease annotations
Description: An autosomal recessive intellectual developmental disorder that is characterized by variably impaired intellectual and motor development, a characteristic facial dysmorphism, truncal obesity, and hypotonia and that has material basis in homozygous mutation in the MAN1B1 gene on chromosome 9q34.
Identifier: DOID:0081097
Synonyms: CDG2U; MAN1B1-CDG; MAN1B1-RELATED CONDITION; MAN1B1-RELATED DISORDER; Mental Retardation, Autosomal Recessive 15; MRT15
Parent terms: is a autosomal recessive intellectual developmental disorder
Evidence codes: IEA electronic annotation

Associated genes (1):
- MNS1 (mannosyl-oligosaccharide 1,2-alpha-mannosidase): implicated via orthology, IEA based on MAN1B1 (Hsa)
